Organism: Macaca mulatta
Source: Gene Ontology annotations
Aspect: molecular function
Evidence codes: IBA biological aspect of ancestor; IEA electronic annotation

Genes annotated directly (2):
- LTB4R: enables, IBA
- LTB4R2: enables, IBA; IEA

GO term: leukotriene B4 receptor activity
Combining with leukotriene B4, LTB4, to initiate a change in cell activity. Leukotriene B4 is also known as (6Z, 8E, 10E, 14Z)-(5S, 12R)-5,12-dihydroxyicosa-6,8,10,14-tetraen-1-oate.
Identifier: GO:0001632
Parent terms: is a leukotriene receptor activity
